GO term: cell cortex of cell tip
Species: Candida dubliniensis CD36
Database: Gene Ontology annotations
Description: The region directly beneath the plasma membrane at the cell tip. The cell tip is the region at either end of the longest axis of a cylindrical or elongated cell.
Identifier: GO:0051285
Synonyms: cell cortex of cell end
Parent terms: is a cell cortex region; part of cell tip
Child terms with annotated genes: cell cortex of non-growing cell tip (2); cell cortex of growing cell tip (10)
Aspect: cellular component
Evidence codes: IEA electronic annotation

Genes annotated directly: located in, IEA (26):
MYO5 LRG1 PFY1 ROM2 RGD1 SEC6 CD36_06270 CD36_87380 RVS161 CD36_12670 MYO2 RAS1 CDC24 CD36_32810 KIP2 ARP3 CBK1 SEC2 SLM2 CAS4 CD36_87640 ARP2 CDC42 CD36_10560 CD36_73140
KIN2

Further genes annotated to more specific terms (5):
CD36_60210, GLC7, GSC1, RHO1, SEC8
